# X-linked mutilating palmoplantar keratoderma with periorificial keratotic plaques

Organism: Danio rerio
Source: Alliance of Genome Resources disease annotations
Evidence codes: IEA electronic annotation

A mutilating palmoplantar keratoderma with periorificial keratotic plaques that has material basis in hemizygous mutation in the MBTPS2 gene on chromosome Xp22.12.

Associated genes (1):
- mbtps2 (membrane-bound transcription factor peptidase, site 2): implicated via orthology, IEA based on MBTPS2 (Hsa)

Identifier: DOID:0112012
Synonyms: OLMSX; PPKMX; X-linked Olmsted syndrome
Parent terms: is a X-linked recessive disease; is a mutilating palmoplantar keratoderma with periorificial keratotic plaques
